abnormal otolith morphology
Mus musculus, Mouse Genome Informatics, Mammalian Phenotype annotations of single-gene genotypes

any structural anomaly of the crystalline particles composed of calcium carbonate and a protein which adhere to the gelatinous membrane of the maculae of the utricle and saccule (otolithic membrane)

Identifier: MP:0002894
Synonyms: abnormal ear crystals; abnormal otoconia; abnormal otoconial crystal morphology; abnormal statoconia; abnormal statoliths
Parent terms: is a abnormal otolithic membrane morphology
Child terms with annotated genes: enlarged otoliths (9); decreased otolith number (23)

Genes whose perturbation gives this phenotype (17):
- Cdh23 (cadherin related 23 (otocadherin)): Cdh23<v-J>/Cdh23<v-J>
- Bloc1s6 (biogenesis of lysosomal organelles complex-1, subunit 6, pallidin): Bloc1s6<pa>/Bloc1s6<pa> PMID:15109702
- co (cocked): co/co
- Kcne1 (potassium voltage-gated channel, Isk-related subfamily, member 1): Kcne1<pkr>/Kcne1<pkr> PMID:11003695
- Slc30a4 (solute carrier family 30 (zinc transporter), member 4): Slc30a4<lm>/Slc30a4<lm> PMID:15109702
- Atg4b (autophagy related 4B, cysteine peptidase): Atg4b<Gt(A029E06)Wrst>/Atg4b<Gt(A029E06)Wrst> PMID:20577052
- Pcdh15 (protocadherin 15): Pcdh15<av-3J>/Pcdh15<av-3J> PMID:15952048; Pcdh15<av-Tg2742Rpw>/Pcdh15<av-Tg2742Rpw> PMID:10430593
- Tmc1 (transmembrane channel-like gene family 1): Tmc1<dn>/Tmc1<dn>
- Otog (otogelin): Otog<twt-2J>/Otog<twt-2J>; Otog<twt-3J>/Otog<twt-3J>; Otog<twt-4J>/Otog<twt-4J>; 1 more
- Slc26a4 (solute carrier family 26, member 4): Slc26a4<tm1.1Dontu>/Slc26a4<tm1.1Dontu> PMID:21811566
- Kit (Kit proto-oncogene receptor tyrosine kinase): Kit<W-v>/Kit<W-v> PMID:5473311
- Bloc1s5 (biogenesis of lysosomal organelles complex-1, subunit 5, muted): Bloc1s5<mu>/Bloc1s5<mu> PMID:15109702
- thd (tilted head): thd<ub>/thd<ub> PMID:5559839; thd/thd PMID:5559839
- Ap3d1 (adaptor-related protein complex 3, delta 1 subunit): Ap3d1<mh>/Ap3d1<mh> PMID:15109702
- Oc90 (otoconin 90): Oc90<tm1Ywl>/Oc90<tm1Ywl> PMID:17300776
- Zeb1 (zinc finger E-box binding homeobox 1): Zeb1<Tw>/Zeb1<+> PMID:13539273
- Kcnq1 (potassium voltage-gated channel, subfamily Q, member 1): Kcnq1<vtg-3J>/Kcnq1<vtg-3J>; Kcnq1<tm1Apf>/Kcnq1<tm1Apf> PMID:15891643

Further genes annotated to more specific terms (15):
- Atf2 (activating transcription factor 2)
- Atg5 (autophagy related 5)
- Atp2b2 (ATPase, Ca++ transporting, plasma membrane 2)
- Atp6v0a4 (ATPase, H+ transporting, lysosomal V0 subunit A4)
- Atp6v1b1 (ATPase, H+ transporting, lysosomal V1 subunit B1)
- Cachd1 (cache domain containing 1)
- Cyba (cytochrome b-245, alpha polypeptide)
- Foxi1 (forkhead box I1)
- Lmx1a (LIM homeobox transcription factor 1 alpha)
- Nox3 (NADPH oxidase 3)
- Noxo1 (NADPH oxidase organizer 1)
- Otop1 (otopetrin 1)
- S1pr2 (sphingosine-1-phosphate receptor 2)
- Scarb2 (scavenger receptor class B, member 2)
- Tecta (tectorin alpha)
